Pathway: N-acetylglucosamine degradation II
Species: Mus musculus
Database: MouseCyc, ConsensusPathDB

Genes (4):
- Gnpda2 (glucosamine-6-phosphate deaminase 2)
- Nagk (N-acetylglucosamine kinase)
- Gnpda1 (glucosamine-6-phosphate deaminase 1)
- Amdhd2 (amidohydrolase domain containing 2)
